Abnormality of the metaphysis
Homo sapiens, DisGeNET, all sources

UMLS: C4025814
Class: Anatomical Abnormality

Score 0.1 to 0.3 (97):
- ACP5 (acid phosphatase 5, tartrate resistant)
- ADA (adenosine deaminase)
- ATP7A (ATPase copper transporting alpha)
- CASR (calcium sensing receptor)
- CLCN7 (Cl-/H+ antiporter 7)
- COL2A1 (collagen type II alpha 1 chain)
- COL10A1 (collagen type X alpha 1 chain)
- COL11A1 (collagen type XI alpha 1 chain)
- COL11A2 (collagen type XI alpha 2 chain)
- COMP (cartilage oligomeric matrix protein)
- SLC26A2 (solute carrier family 26 member 2)
- EXT1 (exostosin glycosyltransferase 1)
- EXT2 (exostosin glycosyltransferase 2)
- EZH2 (enhancer of zeste 2 polycomb repressive complex 2 subunit)
- ACSL4 (acyl-CoA synthetase long chain family member 4)
- FBN1 (fibrillin 1)
- FGFR3 (fibroblast growth factor receptor 3)
- FLNA (filamin A)
- GJA1 (gap junction protein alpha 1)
- HSPG2 (heparan sulfate proteoglycan 2)
- IDH1 (isocitrate dehydrogenase (NADP(+)) 1)
- IDH2 (isocitrate dehydrogenase (NADP(+)) 2)
- IL2RG (interleukin 2 receptor subunit gamma)
- IL7R (interleukin 7 receptor)
- INPPL1 (inositol polyphosphate phosphatase like 1)
- KCNJ8 (potassium inwardly rectifying channel subfamily J member 8)
- LIG4 (DNA ligase 4)
- SMAD4 (SMAD family member 4)
- MMP13 (matrix metallopeptidase 13)
- TONSL (tonsoku like, DNA repair protein)
- NOTCH3 (notch receptor 3)
- OCRL (OCRL inositol polyphosphate-5-phosphatase)
- P4HB (prolyl 4-hydroxylase subunit beta)
- PCNT (pericentrin)
- PDGFRB (platelet derived growth factor receptor beta)
- PHEX (phosphate regulating endopeptidase X-linked)
- PTH1R (parathyroid hormone 1 receptor)
- PTPN11 (protein tyrosine phosphatase non-receptor type 11)
- RAG1 (recombination activating 1)
- RAG2 (recombination activating 2)
- RMRP (RNA component of mitochondrial RNA processing endoribonuclease)
- SHOX (SHOX homeobox)
- SKI (SKI proto-oncogene)
- SRP54 (signal recognition particle 54)
- MAP3K7 (mitogen-activated protein kinase kinase kinase 7)
- TBXAS1 (thromboxane A synthase 1)
- VDR (vitamin D receptor)
- TNFSF11 (TNF superfamily member 11)
- EED (embryonic ectoderm development)
- TRIP11 (thyroid hormone receptor interactor 11)
- EIF2AK3 (eukaryotic translation initiation factor 2 alpha kinase 3)
- IFT140 (intraflagellar transport 140)
- PTDSS1 (phosphatidylserine synthase 1)
- CUL7 (cullin 7)
- SEC24D (SEC24 homolog D, COPII component)
- AMMECR1 (AMMECR nuclear protein 1)
- ABCC9 (ATP binding cassette subfamily C member 9)
- GPC6 (glypican 6)
- TCIRG1 (T cell immune regulator 1, ATPase H+ transporting V0 subunit a3)
- EXOC6B (exocyst complex component 6B)
- OBSL1 (obscurin like cytoskeletal adaptor 1)
- SUZ12 (SUZ12 polycomb repressive complex 2 subunit)
- LEMD3 (LEM domain containing 3)
- KCNE5 (potassium voltage-gated channel subfamily E regulatory subunit 5)
- IFT172 (intraflagellar transport 172)
- SNX10 (sorting nexin 10)
- IFT52 (intraflagellar transport 52)
- SBDS (SBDS ribosome maturation factor)
- DYNC2LI1 (dynein cytoplasmic 2 light intermediate chain 1)
- DYM (dymeclin)
- DYNC2I1 (dynein 2 intermediate chain 1)
- SLC29A3 (solute carrier family 29 member 3)
- CHD7 (chromodomain helicase DNA binding protein 7)
- IFT122 (intraflagellar transport 122)
- ANKH (ANKH inorganic pyrophosphate transport regulator)
- WDR35 (WD repeat domain 35)
- IFT80 (intraflagellar transport 80)
- WDR19 (WD repeat domain 19)
- TRPV4 (transient receptor potential cation channel subfamily V member 4)
- XYLT1 (xylosyltransferase 1)
- NSD1 (nuclear receptor binding SET domain protein 1)
- LMBR1 (limb development membrane protein 1)
- DCLRE1C (DNA cross-link repair 1C)
- EFL1 (elongation factor like GTPase 1)
- DYNC2H1 (dynein cytoplasmic 2 heavy chain 1)
- TTC21B (tetratricopeptide repeat domain 21B)
- CCDC8 (coiled-coil domain containing 8 subunit of 3M complex)
- ANTXR1 (ANTXR cell adhesion molecule 1)
- DYNC2I2 (dynein 2 intermediate chain 2)
- SLC39A13 (solute carrier family 39 member 13)
- IFT43 (intraflagellar transport 43)
- CANT1 (calcium activated nucleotidase 1)
- B3GALT6 (beta-1,3-galactosyltransferase 6)
- DNAJC21 (DnaJ heat shock protein family (Hsp40) member C21)
- AMER1 (APC membrane recruitment protein 1)
- CEP120 (centrosomal protein 120)
- RNU4ATAC (RNA, U4atac small nuclear)
